microRNA set: CANX
Species: Homo sapiens
Database: miEAA, miRTarBase mature

microRNAs (98):
hsa-miR-6126 hsa-miR-641 hsa-miR-935 hsa-miR-1252-5p hsa-miR-320a-3p hsa-miR-4524b-5p hsa-miR-4434 hsa-miR-1299 hsa-miR-596 hsa-miR-516b-5p hsa-miR-30e-5p hsa-miR-185-5p hsa-miR-6511a-5p hsa-miR-1253 hsa-miR-195-5p hsa-miR-6797-5p hsa-miR-6878-5p hsa-miR-424-5p hsa-miR-4493 hsa-miR-342-3p hsa-miR-4635 hsa-miR-6077 hsa-miR-4779 hsa-miR-8075 hsa-miR-5690
hsa-miR-17-5p hsa-miR-497-5p hsa-miR-15a-5p hsa-miR-548c-3p hsa-miR-370-3p hsa-miR-5093 hsa-miR-3156-5p hsa-miR-136-3p hsa-miR-4670-3p hsa-miR-18a-5p hsa-miR-877-3p hsa-miR-570-3p hsa-miR-95-3p hsa-miR-7106-5p hsa-miR-16-5p hsa-miR-3681-3p hsa-miR-3613-3p hsa-miR-6132 hsa-miR-219b-5p hsa-miR-6838-5p hsa-miR-1910-3p hsa-miR-505-3p hsa-miR-7161-3p hsa-miR-4782-5p hsa-miR-15b-5p
hsa-miR-3185 hsa-miR-128-3p hsa-miR-615-3p hsa-miR-216a-3p hsa-miR-1249-5p hsa-miR-6760-5p hsa-miR-6825-5p hsa-miR-8485 hsa-miR-7-5p hsa-miR-6893-3p hsa-miR-3612 hsa-miR-5706 hsa-miR-1909-3p hsa-miR-1827 hsa-miR-106a-3p hsa-miR-431-5p hsa-miR-573 hsa-miR-3617-5p hsa-miR-3190-3p hsa-miR-5703 hsa-miR-323a-3p hsa-miR-6511b-5p hsa-miR-875-3p hsa-miR-1277-5p hsa-miR-655-3p
hsa-miR-3616-5p hsa-miR-6891-5p hsa-miR-93-3p hsa-miR-222-3p hsa-miR-4524a-5p hsa-miR-646 hsa-miR-4695-5p hsa-miR-765 hsa-miR-6804-5p hsa-miR-6836-5p hsa-miR-1283 hsa-miR-6128 hsa-miR-8069 hsa-miR-605-3p hsa-miR-503-5p hsa-miR-196a-5p hsa-miR-6811-5p hsa-miR-4516 hsa-miR-187-5p hsa-miR-650 hsa-miR-539-3p hsa-miR-6722-3p hsa-miR-374c-5p
